Relations of Homo sapiens DYNC2I1 in curated interaction databases, through Pathway Commons

DYNC2I1 interacts with BNIP1 (BioGRID) [PMID 33961781]; BPNT1 (IntAct/BioGRID) [PMID 28514442, 33961781]; DDX55 (BioGRID) [PMID 33961781]; DNAJA2 (BioGRID) [PMID 33961781]; DYNC2H1 (IntAct) [PMID 31451806]; DYNC2I2 (IntAct/BioGRID) [PMID 27173435, 31451806, 33961781]; DYNC2LI1 (IntAct/BioGRID) [PMID 31451806, 35271311]; DYNLL1 (IntAct/BioGRID) [PMID 20360068, 31451806, 33961781, 35271311]; DYNLL2 (IntAct/BioGRID) [PMID 27173435, 33961781, 35271311]; DYNLRB1 (IntAct/BioGRID) [PMID 28718761, 31451806]; DYNLRB2 (IntAct/BioGRID) [PMID 27173435]; DYNLT1 (IntAct/BioGRID) [PMID 26638075, 27173435, 28718761]; DYNLT2B (IntAct/BioGRID) [PMID 27173435, 28514442, 33961781]; DYNLT4 (BioGRID) [PMID 33961781]; EGLN3 (BioGRID) [PMID 26972000]; ENTPD1 (BioGRID) [PMID 33961781]; FBXW11 (BioGRID) [PMID 25515538]; H2AX (BioGRID) [PMID 33961781]; H3-3A (IntAct/BioGRID) [PMID 27173435]; H3-3B (IntAct/BioGRID) [PMID 27173435]; HMGB1 (IntAct/BioGRID) [PMID 32867128]; HNRNPL (BioGRID) [PMID 28611215]; LINC02910 (BioGRID) [PMID 33961781]; MLST8 (BioGRID) [PMID 26186194]; NRIP1 (IntAct) [PMID 35914814].
DYNC2I1 interacts with NUDC (IntAct/BioGRID) [PMID 25036637, 27173435]; PLA2G10 (IntAct/BioGRID) [PMID 28514442, 33961781]; PLEKHA4 (BioGRID) [PMID 31091453]; PLK1 (BioGRID) [PMID 31730000]; PRKN (BioGRID) [PMID 35256949]; RACK1 (BioGRID) [PMID 35271311]; RMDN3 (BioGRID) [PMID 32877691]; SIRT6 (IntAct/BioGRID) [PMID 28514442]; SLURP1 (BioGRID) [PMID 33961781]; SPINK14 (BioGRID) [PMID 33961781]; SRSF7 (IntAct/BioGRID) [PMID 27173435]; TCTE1 (IntAct) [PMID 26638075]; TENT5A (IntAct/BioGRID) [PMID 28514442]; TK1 (IntAct/BioGRID) [PMID 21900206]; TMEM25 (IntAct/BioGRID) [PMID 26186194, 28514442, 33961781]; VSIG8 (IntAct/BioGRID) [PMID 27173435]; WDFY3 (IntAct/BioGRID) [PMID 28514442, 33961781]; ZCCHC10 (BioGRID) [PMID 33961781]; ZRANB1 (BioGRID) [PMID 35944360]; ZRANB2 (IntAct/BioGRID) [PMID 27173435].
DYNC2I1 is in a complex with DYNC2H1 (CORUM) [PMID 25205765]; DYNC2I2 (CORUM) [PMID 25205765]; DYNC2LI1 (CORUM) [PMID 25205765]; DYNLL1 (CORUM) [PMID 25205765]; DYNLL2 (CORUM) [PMID 25205765]; DYNLRB1 (CORUM) [PMID 25205765]; DYNLRB2 (CORUM) [PMID 25205765]; DYNLT1 (CORUM) [PMID 25205765]; DYNLT2B (CORUM) [PMID 25205765]; DYNLT3 (CORUM) [PMID 25205765]; NUDCD3 (CORUM) [PMID 25205765].